microRNA set: CNTN1
Species: Homo sapiens
Database: miEAA, NPInter mature

microRNAs (27):
- hsa-miR-101-3p
- hsa-miR-10a-3p
- hsa-miR-10b-3p
- hsa-miR-148a-3p
- hsa-miR-181a-3p
- hsa-miR-181b-5p
- hsa-miR-181c-3p
- hsa-miR-181d-5p
- hsa-miR-1976
- hsa-miR-22-3p
- hsa-miR-300
- hsa-miR-30a-3p
- hsa-miR-30d-3p
- hsa-miR-30e-3p
- hsa-miR-381-3p
- hsa-miR-421
- hsa-miR-4262
- hsa-miR-4277
- hsa-miR-4330
- hsa-miR-450b-3p
- hsa-miR-485-3p
- hsa-miR-486-3p
- hsa-miR-488-3p
- hsa-miR-549a-3p
- hsa-miR-551b-3p
- hsa-miR-636
- hsa-miR-6835-3p
